Organism: Homo sapiens
Source: Enrichr library Orphanet Augmented 2021
Set type: genes associated with a disease
Resource: http://www.orphadata.org/

Genes (108):
AMOTL2, DOCK1, GLI3, TIMP3, LUM, RND3, SYDE1, PRKG1, SNX7, COL6A1, ENAH, ID4, NCKAP1, GDNF, CXCL12, COL4A2, DPYSL3, LIFR, TSPAN9, APP, PTPRG, LRP4, OBSL1, COL1A1, GJA1,
PTPN21, RBFOX2, NUAK1, COL5A2, PTPRF, ECE1, UACA, GPRC5B, HMCN1, SEMA3C, MAGI1, FAT4, FBXL7, CALD1, MXRA5, ADGRL2, EDIL3, COL4A1, PCDH7, FKBP10, SEMA3D, PRICKLE2, COL3A1, NES, EDNRA,
NRTN, TPM1, PCDH18, TEAD1, TRIM2, FERMT2, PALLD, PHLDB1, TMEM47, EDN3, GNG12, FSTL1, SCARA3, LAMB2, ADCY6, LAMB1, KIRREL1, PARD3B, PDZRN3, TJP1, SH3BP4, SMARCA1, LMOD1, SFRP1, RET,
FRZB, BCAR1, SH3D19, CAP2, MPDZ, HTRA1, CCN2, TBX2, COL12A1, FKBP9, LRIG3, TENM3, SULF1, EDNRB, ANTXR1, GPC6, BOC, CPE, SLIT2, CDH11, GFRA1, PARVA, MATN2, DENND2B, CACNA2D1,
IGFBP5, COL16A1, DDAH1, SH3PXD2B, YAP1, DIP2C, PLPP3, DAB2IP

Set: Hirschsprung disease ORPHA:388
